Organism: Saccharomyces cerevisiae S288C
Source: Gene Ontology annotations
Aspect: molecular function
Evidence codes: IBA biological aspect of ancestor; IDA direct assay; IEA electronic annotation; IMP mutant phenotype

Genes annotated directly (2):
- UBA4 (Uba4p): enables, IMP PMID:19151091; IBA; IEA
- NCS6 (Ncs6p): enables, IDA PMID:18664566; IEA

Genes annotated directly: enables, IEA (8):
CCA1, NCS2, NMA1, NMA2, PAP1, POF1, POL4, REV1

Further genes annotated to more specific terms (120):
- RPC53 (DNA-directed RNA polymerase III subunit C53)
- RPB2 (DNA-directed RNA polymerase II core subunit RPB2)
- AIR1 (TRAMP complex RNA-binding subunit)
- POL12 (DNA-directed DNA polymerase alpha subunit POL12)
- YML045W (gag-pol fusion protein)
- YOR343W-B (gag-pol fusion protein)
- YHR214C-B (gag-pol fusion protein)
- CEG1 (mRNA guanylyltransferase)
- RPB3 (DNA-directed RNA polymerase II core subunit RPB3)
- RPC10 (DNA-directed RNA polymerase core subunit RPC10)
- RPC11 (DNA-directed RNA polymerase III core subunit RPC11)
- PCT1 (choline-phosphate cytidylyltransferase)
- RPA190 (DNA-directed RNA polymerase I core subunit RPA190)
- YDR034C-D (gag-pol fusion protein)
- RPA43 (DNA-directed RNA polymerase I subunit RPA43)
- YOR142W-B (gag-pol fusion protein)
- RAD30 (DNA-directed DNA polymerase eta)
- GRS2 (putative glycine--tRNA ligase)
- YDR098C-B (gag-pol fusion protein)
- YLR157C-B (gag-pol fusion protein)
- YBL005W-B (gag-pol fusion protein)
- YPR158C-D (gag-pol fusion protein)
- YPL257W-B (gag-pol fusion protein)
- AI1 (intron-encoded reverse transcriptase aI1)
- YDR365W-B (gag-pol fusion protein)
- YPR137C-B (gag-pol fusion protein)
- RPB4 (DNA-directed RNA polymerase II subunit RPB4)
- APA1 (bifunctional AP-4-A phosphorylase/ADP sulfurylase)
- POL5 (DNA-directed DNA polymerase)
- YIL082W-A (gag-pol fusion protein)
- RPB9 (DNA-directed RNA polymerase II core subunit RPB9)
- PRI1 (DNA primase subunit PRI1)
- RET1 (DNA-directed RNA polymerase III core subunit RET1)
- RPC34 (DNA-directed RNA polymerase III subunit C34)
- YMR050C (gag-pol fusion protein)
- YDR210C-D (gag-pol fusion protein)
- YPR158W-B (gag-pol fusion protein)
- YLR035C-A (gag-pol fusion protein)
- YML039W (gag-pol fusion protein)
- YDR316W-B (gag-pol fusion protein)
- GRS1 (glycine--tRNA ligase)
- YAR009C (truncated gag-pol fusion protein)
- YGR027W-B (gag-pol fusion protein)
- YGR161C-D (gag-pol fusion protein)
- YOR192C-B (gag-pol fusion protein)
- YGR038C-B (gag-pol fusion protein)
- RPC31 (DNA-directed RNA polymerase III subunit C31)
- YGR109W-B (gag-pol fusion protein)
- YBR012W-B (gag-pol fusion protein)
- MET3 (sulfate adenylyltransferase)
- RPB11 (DNA-directed RNA polymerase II core subunit RPB11)
- PRI2 (DNA primase subunit PRI2)
- YOL103W-B (gag-pol fusion protein)
- YLR227W-B (gag-pol fusion protein)
- RPB8 (DNA-directed RNA polymerase core subunit RPB8)
- RPB5 (DNA-directed RNA polymerase core subunit RPB5)
- YER138C (gag-pol fusion protein)
- TAM41 (putative phosphatidate cytidylyltransferase)
- SUA5 (threonylcarbamoyladenylate synthase)
- RPA12 (DNA-directed RNA polymerase I core subunit RPA12)
- YNL284C-B (gag-pol fusion protein)
- MIP1 (DNA-directed DNA polymerase gamma MIP1)
- YBL100W-B (gag-pol fusion protein)
- TRF5 (non-canonical poly(A) polymerase TRF5)
- YER160C (gag-pol fusion protein)
- THG1 (tRNA guanylyltransferase)
- DPB2 (DNA polymerase epsilon noncatalytic subunit)
- YJR029W (gag-pol fusion protein)
- YMR045C (gag-pol fusion protein)
- UGP1 (UTP glucose-1-phosphate uridylyltransferase)
- POL32 (DNA polymerase delta subunit POL32)
- RPC82 (DNA-directed RNA polymerase III subunit C82)
- RPC37 (DNA-directed RNA polymerase III subunit C37)
- FAD1 (FMN adenylyltransferase)
- REV7 (Rev7p)
- CDS1 (phosphatidate cytidylyltransferase)
- POL31 (DNA-directed DNA polymerase delta subunit POL31)
- RPA49 (DNA-directed RNA polymerase I subunit RPA49)
- RPO41 (DNA-directed RNA polymerase)
- EST2 (telomerase reverse transcriptase)
- YDR210W-B (gag-pol fusion protein)
- RPA14 (DNA-directed RNA polymerase I subunit RPA14)
- YNL054W-B (gag-pol fusion protein)
- RPB7 (DNA-directed RNA polymerase II subunit RPB7)
- POL1 (DNA-directed DNA polymerase alpha catalytic subunit POL1)
- PSA1 (mannose-1-phosphate guanylyltransferase)
- YFL002W-A (gag-pol fusion protein)
- RPC40 (DNA-directed RNA polymerase core subunit RPC40)
- PAP2 (non-canonical poly(A) polymerase PAP2)
- YPL060C-A (gag-pol fusion protein)
- APA2 (bifunctional AP-4-A phosphorylase/ADP sulfurylase)
- YCL019W (gag-pol fusion protein)
- TLC1 (ncRNA)
- RPA34 (DNA-directed RNA polymerase I subunit RPA34)
- YDR261W-B (gag-pol fusion protein)
- AIR2 (TRAMP complex RNA-binding subunit)
- YJL113W (gag-pol fusion protein)
- RPC17 (DNA-directed RNA polymerase III subunit RPC17)
- RPB10 (DNA-directed RNA polymerase core subunit RPB10)
- YJR027W (gag-pol fusion protein)
- YLR410W-B (gag-pol fusion protein)
- YHL009W-B (gag-pol fusion protein)
- POL2 (DNA polymerase epsilon catalytic subunit)
- YGR161W-B (gag-pol fusion protein)
- RPA135 (DNA-directed RNA polymerase I core subunit RPA135)
- FMP40 (Fmp40p)
- YDR261C-D (gag-pol fusion protein)
- POL3 (DNA-directed DNA polymerase delta POL3)
- RPC19 (DNA-directed RNA polymerase core subunit RPC19)
- RPO21 (DNA-directed RNA polymerase II core subunit RPO21)
- ECT1 (ethanolamine-phosphate cytidylyltransferase)
- RPO26 (DNA-directed RNA polymerase core subunit RPO26)
- RPO31 (DNA-directed RNA polymerase III core subunit RPO31)
- CAB4 (putative pantetheine-phosphate adenylyltransferase)
- AI2 (intron-encoded reverse transcriptase aI2)
- YHL012W (UTP--glucose-1-phosphate uridylyltransferase)
- RPC25 (DNA-directed RNA polymerase III subunit RPC25)
- GAL7 (UDP-glucose:hexose-1-phosphate uridylyltransferase)
- QRI1 (UDP-N-acetylglucosamine diphosphorylase)
- REV3 (DNA-directed DNA polymerase)

GO term: nucleotidyltransferase activity
Catalysis of the transfer of a nucleotidyl group from one compound (donor) to another (acceptor).
Identifier: GO:0016779
Parent terms: is a transferase activity, transferring phosphorus-containing groups
Child terms with annotated genes: deoxycytidyl transferase activity (1); DNA polymerase activity (64); L-threonylcarbamoyladenylate synthase activity (1); adenylyltransferase activity (18); cytidylyltransferase activity (5); guanylyltransferase activity (3); uridylyltransferase activity (4); RNA polymerase activity (35)
